Organism: Homo sapiens
Source: Enrichr library DisGeNET
Set type: genes associated with a disease
Resource: https://www.disgenet.org

Genes (9):
- COX8A (cytochrome c oxidase subunit 8A)
- F10 (coagulation factor X)
- FAM110A (family with sequence similarity 110 member A)
- FGA (fibrinogen alpha chain)
- FGG (fibrinogen gamma chain)
- PCID2 (PCI domain containing 2)
- PRH1 (proline rich protein HaeIII subfamily 1)
- PRH2 (proline rich protein HaeIII subfamily 2)
- THBD (thrombomodulin)

Set: Dysfibrinogenemia
